immunological synapse
Homo sapiens, Harmonizome dataset GO Cellular Component Annotations 2015

An area of close contact between a lymphocyte (T-, B-, or natural killer cell) and a target cell formed through the clustering of particular signaling and adhesion molecules and their associated membrane rafts on both the lymphocyte and the target cell and facilitating activation of the lymphocyte, transfer of membrane from the target cell to the lymphocyte, and in some situations killing of the target cell through release of secretory granules and/or death-pathway ligand-receptor interaction. (Gene Ontology, GO_0001772)

Link: http://amigo.geneontology.org/amigo/term/GO:0001772
Set type: cellular component

Genes (30):
- LCK (LCK proto-oncogene, Src family tyrosine kinase)
- CD37 (CD37 molecule)
- SOCS6 (suppressor of cytokine signaling 6)
- STOML2 (stomatin like 2)
- SCIMP (SLP adaptor and CSK interacting membrane protein)
- CD81 (CD81 molecule)
- DUSP3 (dual specificity phosphatase 3)
- LAT (linker for activation of T cells)
- ZAP70 (zeta chain of T cell receptor associated protein kinase 70)
- PDCD6IP (programmed cell death 6 interacting protein)
- ARHGDIA (Rho GDP dissociation inhibitor alpha)
- ITGAL (integrin subunit alpha L)
- GZMB (granzyme B)
- CARD11 (caspase recruitment domain family member 11)
- SNX27 (sorting nexin 27)
- CD3E (CD3 epsilon subunit of T-cell receptor complex)
- PTPRJ (protein tyrosine phosphatase receptor type J)
- LGALS3 (galectin 3)
- DLG1 (discs large MAGUK scaffold protein 1)
- CD28 (CD28 molecule)
- ICAM1 (intercellular adhesion molecule 1)
- RHOH (ras homolog family member H)
- STX7 (syntaxin 7)
- CD53 (CD53 molecule)
- CARMIL2 (capping protein regulator and myosin 1 linker 2)
- PRKCQ (protein kinase C theta)
- CORO1A (coronin 1A)
- GZMA (granzyme A)
- MYH9 (myosin heavy chain 9)
- BCL10 (BCL10 immune signaling adaptor)
